ARHGAP26
Homo sapiens, Harmonizome dataset Pathway Commons Protein-Protein Interactions

Rho GTPase activating protein 26. Interaction of a cell with the extracellular matrix triggers integrin cell surface receptors to begin signaling cascades that regulate the organization of the actin-cytoskeleton. One of the proteins involved in these cascades is focal adhesion kinase. The protein encoded by this gene is a GTPase activating protein that binds to focal adhesion kinase and mediates the activity of the GTP binding proteins RhoA and Cdc42. Defects in this gene are a cause of juvenile myelomonocytic leukemia (JMML). Two transcript variants encoding different isoforms have been found for this gene. [provided by RefSeq, Mar 2010] (NCBI Entrez Gene Database, 23092)

Link: http://www.ncbi.nlm.nih.gov/gene/23092
Set type: interacting protein
Association: protein-protein associations from low-throughput or high-throughput protein-protein interaction data
Measurement: association by data aggregation

Genes (33):
CDC42 INSR MYO16 PKN1 PKN3 PTEN PTK2 PTK2B RAC2 RAC3 RHOA RHOB RHOBTB1 RHOBTB2 RHOC RHOD RHOF RHOG RHOH RHOJ RHOQ RHOT1 RHOT2 RHOU RHOV
RND1 RND2 RND3 SRPK1 UBC VAV1 VAV2 VAV3
